Organism: Homo sapiens
Source: Harmonizome dataset GO Cellular Component Annotations 2025
Set type: cellular component
Association: gene-cellular component associations from curated gene annotations
Measurement: association by literature curation

Genes (26):
- AP4B1 (adaptor related protein complex 4 subunit beta 1)
- AP4E1 (adaptor related protein complex 4 subunit epsilon 1)
- AP4M1 (adaptor related protein complex 4 subunit mu 1)
- AP4S1 (adaptor related protein complex 4 subunit sigma 1)
- APOB (apolipoprotein B)
- APP (amyloid beta precursor protein)
- B2M (beta-2-microglobulin)
- CD63 (CD63 molecule)
- CSH1 (chorionic somatomammotropin hormone 1)
- CTSB (cathepsin B)
- CTSK (cathepsin K)
- CTSL (cathepsin L)
- CTSS (cathepsin S)
- GH1 (growth hormone 1)
- GH2 (growth hormone 2)
- IL12A (interleukin 12A)
- IL12B (interleukin 12B)
- INS (insulin)
- JAK2 (Janus kinase 2)
- LGMN (legumain)
- LNPEP (leucyl and cystinyl aminopeptidase)
- PDLIM4 (PDZ and LIM domain 4)
- PRL (prolactin)
- PRLR (prolactin receptor)
- RAB32 (RAB32, member RAS oncogene family)
- RAB38 (RAB38, member RAS oncogene family)

Gene set: endosome lumen
The volume enclosed by the membrane of an endosome. (Gene Ontology, GO_0031904)
Link: http://amigo.geneontology.org/amigo/term/GO:0031904
